Organism: Homo sapiens
Source: Enrichr library Rummagene kinases
Set type: gene sets mined from supplementary tables of open-access papers
Resource: https://rummagene.com/

Genes (105):
AARS2, ADAMTS2, ADIPOQ, AKR1B1, APLF, APOM, ARIH1, ARL15, ASAP1, ATG3, ATL3, BMP8A, BMP8B, CBLN4, CBS, CCDC12, CCKAR, CD9, CDT1, CISD1, CNIH4, COL23A1, COL5A1, COLGALT1, CPOX,
CRB2, CTCF, DLGAP2, E2F8, EFCC1, EXTL1, F2RL3, F3, FAM91A1, FBRSL1, FZR1, GAPDH, GMDS, GNB1, GPR39, GSDMD, GSG1L, HDGFL1, HEXD, HRH3, INPP5A, INSM2, JPH2, KCNJ8, KCTD13,
LAP3, LRRC47, LSM6, LYST, MAD2L1, MAP2K7, MEGF10, MEGF8, MNT, MTCL1, MTG1, MUC2, MYO15A, NANP, NKX2-6, OR2T6, OTUB2, PAQR3, PEBP4, PELI2, PGD, PHYKPL, PLCB2, POC5, PRDM11,
PTPN1, PTPRG, RABL3, RAI1, RNASEH2A, RPS15, SATB2, SBK2, SHROOM3, SLC12A9, SLC27A1, SMG9, SNRPE, SPEG, TBX19, TEAD1, TEX2, TGFB3, TMEM266, TOLLIP, TSN, TUBGCP3, UNC13A, USP38, VWA7,
ZC3H12C, ZDHHC8, ZNF267, ZNF836, ZNF841

Gene set: PMC6880587-13148 2019 755 MOESM1 ESM.xlsx-T6 Blood GW-significant probes-Unnamed 9 MASTL
Study: PMC6880587
